GO term: maintenance of synapse structure
Species: Drosophila melanogaster
Database: Gene Ontology annotations
Description: A process that preserves the structural organistation and orientation of a synaptic cellular component such as the synaptic cytoskeleton and molecular scaffolds.
Identifier: GO:0099558
Synonyms: synaptic maintenance
Parent terms: is a cell junction maintenance; is a synapse organization
Child terms with annotated genes: maintenance of presynaptic active zone structure (14); maintenance of alignment of postsynaptic density and presynaptic active zone (2)
Aspect: biological process
Evidence codes: IGI genetic interaction; IMP mutant phenotype

Genes annotated directly (2):
- gbb (glass bottom boat): involved in, IGI with myd PMID:33667157
- myd (mayday): involved in, IMP PMID:33667157

Further genes annotated to more specific terms (14):
- alpha-Spec (alpha Spectrin)
- beta-Spec (beta Spectrin)
- brp (bruchpilot)
- CG42795 (uncharacterized protein)
- Dyb (Dystrobrevin)
- Dys (Dystrophin)
- Fife (fife)
- Nlg2 (Neuroligin 2)
- Rab3 (Rab3)
- RhoGAP100F (Rho GTPase activating protein at 100F)
- Rim (Rab3 interacting molecule)
- Synj (Synaptojanin)
- Ten-a (Tenascin accessory)
- Ten-m (Tenascin major)
